Organism: Drosophila melanogaster
Source: FlyBase phenotype annotations (phenotypic class, or the anatomical structure affected)

Genes whose perturbation gives this phenotype (3):
- bsd (back seat driver): bsd<1> (embryonic stage) PMID:35140224
- polo (polo): polo<1> (embryonic stage) PMID:35140224
- tum (tumbleweed): tum<DH15> (embryonic stage) PMID:35140224

Further genes annotated to more specific terms (3):
Poxm org-1 slou

Phenotype: muscle cell of ventral transverse muscle 1
Any muscle cell (FBbt:00005074) that is part of some ventral transverse muscle 1 (FBbt:00059147).
Identifier: FBbt:00110280
Synonyms: VT1 muscle cell
Parent terms: is a ventral transverse muscle cell; is a larval external muscle cell; part of ventral transverse muscle 1
Child terms with annotated genes: muscle cell of A2-7 ventral transverse muscle 1 (3)
